retrograde axonal transport of mitochondrion
Caenorhabditis elegans, Gene Ontology annotations

The directed movement of mitochondria along microtubules in axons towards the cell body and away from the presynapse.

Identifier: GO:0098958
Synonyms: retrograde axon transport of mitochondria
Parent terms: is a retrograde axonal transport; is a axonal transport of mitochondrion
Aspect: biological process
Evidence codes: IBA biological aspect of ancestor

Genes annotated directly (1):
- arp-11 (Actin-related protein 10): involved in, IBA
